# neuropeptide Y receptor binding

Organism: Rattus norvegicus
Source: Gene Ontology annotations
Aspect: molecular function
Evidence codes: IBA biological aspect of ancestor; IMP mutant phenotype; ISO sequence orthology

Binding to a neuropeptide Y receptor.

Genes annotated directly (3):
- Ppy (pancreatic polypeptide): enables, IBA
- Pyy (peptide YY): enables, IBA; ISO
- Npy (neuropeptide Y): enables, IMP PMID:12446577; IBA

Identifier: GO:0031841
Synonyms: NPY receptor binding
Parent terms: is a neuropeptide receptor binding
